Disease: Abdominal Fibromatosis
Species: Homo sapiens
Database: Rat Genome Database disease ontology annotations
Description: A relatively large mass of unusually firm scarlike connective tissue resulting from active participation of fibroblasts, occurring most frequently in the abdominal muscles of women who have borne children. The fibroblasts infiltrate surrounding muscle and fascia. (Stedman, 25th ed)
Identifier: DOID:9006031
Synonyms: Abdominal Fibromatoses
Parent terms: is a fibroma
Evidence codes: EXP inferred from experiment

Genes annotated directly (1):
- APC (APC regulator of Wnt signaling pathway): EXP from CTD PMID:10686957
